GO term: positive regulation of anion transmembrane transport
Species: Mus musculus
Database: Gene Ontology annotations
Description: Any process that activates or increases the frequency, rate or extent of anion transmembrane transport.
Identifier: GO:1903961
Synonyms: up regulation of anion transmembrane transport; up-regulation of anion transmembrane transport; upregulation of anion transmembrane transport
Parent terms: is a positive regulation of monoatomic ion transmembrane transport; is a positive regulation of monoatomic anion transport; is a regulation of monoatomic anion transmembrane transport
Regulates: positively regulates monoatomic anion transmembrane transport
Child terms with annotated genes: positive regulation of anion channel activity (3)
Aspect: biological process
Evidence codes: ISO sequence orthology

Genes annotated directly (3):
- Slc26a4 (solute carrier family 26, member 4): involved in, ISO
- Slc26a6 (solute carrier family 26, member 6): involved in, ISO
- Slc26a9 (solute carrier family 26, member 9): involved in, ISO

Further genes annotated to more specific terms (3):
Clcn2, Ptafr, Tcaf1
